Organism: Homo sapiens
Source: miEAA, miRWalk GO mature

microRNAs (38):
- hsa-let-7e-5p
- hsa-miR-9-5p
- hsa-miR-92a-3p
- hsa-miR-632
- hsa-miR-30b-5p
- hsa-miR-324-5p
- hsa-miR-383-5p
- hsa-miR-155-5p
- hsa-miR-375-3p
- hsa-miR-125b-5p
- hsa-miR-98-5p
- hsa-miR-10a-5p
- hsa-miR-7-5p
- hsa-miR-23b-3p
- hsa-miR-15a-5p
- hsa-miR-335-5p
- hsa-miR-30a-5p
- hsa-let-7b-5p
- hsa-miR-193b-3p
- hsa-miR-186-5p
- hsa-miR-18a-3p
- hsa-miR-181a-5p
- hsa-miR-1225-3p
- hsa-miR-615-3p
- hsa-miR-34a-5p
- hsa-miR-29a-3p
- hsa-miR-15b-5p
- hsa-miR-181b-5p
- hsa-miR-26b-5p
- hsa-miR-339-5p
- hsa-miR-504-5p
- hsa-miR-320a-3p
- hsa-miR-1-3p
- hsa-miR-100-5p
- hsa-miR-92b-3p
- hsa-miR-192-5p
- hsa-miR-744-5p
- hsa-miR-484

microRNA set: GO0042744 hydrogen peroxide catabolic process
